# PD135203

Organism: Homo sapiens
Source: Probes & Drugs

Targets (12):
- BMX (BMX non-receptor tyrosine kinase): covalent; biochemical pActivity 5.2
- ERBB4 (erb-b2 receptor tyrosine kinase 4): covalent
- BLK (BLK proto-oncogene, Src family tyrosine kinase): covalent
- JAK3 (Janus kinase 3): inhibitor; covalent; biochemical pActivity 6.59; cellular pActivity 6.22
- TYK2 (tyrosine kinase 2): covalent; biochemical pActivity 5.74
- EGFR (epidermal growth factor receptor): covalent
- BTK (Bruton tyrosine kinase): covalent
- ITK (IL2 inducible T cell kinase): covalent
- JAK1 (Janus kinase 1): covalent; biochemical pActivity 6.19
- ERBB2 (erb-b2 receptor tyrosine kinase 2): covalent
- MAP2K7 (mitogen-activated protein kinase kinase 7): covalent
- JAK2 (Janus kinase 2): covalent; biochemical pActivity 5.78
